Organism: Candida albicans SC5314
Source: Gene Ontology annotations
Aspect: biological process
Evidence codes: IEA electronic annotation

Genes annotated directly: acts upstream of or within, IEA (8):
BDF1, CAALFM_C105750CA, CAALFM_C208630CA, CAALFM_C700070CA, HHT2, HHT21, SFH1, SNF2

GO term: heterochromatin boundary formation
A process that forms a boundary that limits the spreading of heterochromatin along a chromosome.
Identifier: GO:0033696
Synonyms: regulation of extent of heterochromatin formation
Parent terms: is a heterochromatin organization; part of heterochromatin formation
